antennal lobe glomerulus VA7l
Drosophila melanogaster, FlyBase phenotype annotations (phenotypic class, or the anatomical structure affected)

VA7 glomerulus at the lateral border of the VA7m, dorsomedial to VA5.

Identifier: FBbt:00007103
Synonyms: antennal lobe glomerulus VA7 lateral compartment; VA7l
Parent terms: is a antennal lobe glomerulus VA7; is a adult olfactory antennal lobe glomerulus

Genes whose perturbation gives this phenotype (1):
- nub (nubbin): nub<2> PMID:17220884
